Organism: Xenopus laevis
Source: Alliance of Genome Resources disease annotations
Evidence codes: IEA electronic annotation

Associated genes (2):
- samd12.L (sterile alpha motif domain containing 12 L homeolog): implicated via orthology, IEA based on SAMD12 (Hsa)
- samd12.S (sterile alpha motif domain containing 12 S homeolog): implicated via orthology, IEA based on SAMD12 (Hsa)

Disease: familial adult myoclonic epilepsy 1
A familial adult myoclonic epilepsy that has material basis in a heterozygous 5-bp repeat expansion in the SAMD12 gene on chromosome 8q24.11-q24.12.
Identifier: DOID:0111690
Synonyms: BAFME1; benign adult familial myoclonic epilepsy 1; benign adult familial myoclonic epilepsy, type 1; FAME1; familial cortical myoclonic tremor and epilepsy 1; familial cortical myoclonic tremor with epilepsy
Parent terms: is a autosomal dominant disease; is a familial adult myoclonic epilepsy
